GO term: sterol metabolic process
Species: Bos taurus
Database: Gene Ontology annotations
Description: The chemical reactions and pathways involving sterols, steroids with one or more hydroxyl groups and a hydrocarbon side-chain in the molecule.
Identifier: GO:0016125
Synonyms: sterol metabolism
Parent terms: is a steroid metabolic process
Child terms with annotated genes: cholesterol metabolic process (47); sterol biosynthetic process (18); sterol catabolic process (3); zymosterol metabolic process (8)
Aspect: biological process
Evidence codes: IEA electronic annotation

Genes annotated directly: involved in, IEA (7):
- AADAC (arylacetamide deacetylase (esterase))
- ARV1 (ARV1 homolog, fatty acid homeostasis modulator)
- CYP7A1 (cytochrome P450 family 7 subfamily A member 1)
- EBP (EBP cholestenol delta-isomerase)
- EBPL (EBP like)
- GBA1 (glucosylceramidase beta 1)
- MVK (mevalonate kinase)

Further genes annotated to more specific terms (42):
GBA2, PMVK, CYP46A1, LIPE, APOB, HMGCR, CLN8, CYP27A1, LSS, ERLIN1, DHCR24, CYP11B1, TSKU, FDX1, TM7SF2, APOE, SCAP, F1MU47, FDPS, FDFT1, ABCA1, FDXR, SREBF1, ERLIN2, LCAT,
LBR, G6PD, ABCA5, SQLE, SOAT2, INSIG1, INSIG2, NSDHL, MVD, APOA4, DHCR7, APOA1, ABCG1, CYP11A1, LOC787628, PIP4P1, STAR
